OLIG3 (oligodendrocyte transcription factor 3)
Homo sapiens, ChEA3 tissue library, all tissues

Content: genes co-expressed with the factor in samples of this tissue

Co-expressed genes (300):
KLHL35, SCRT1, YWHAEP7, NHLH1, ROBO3, THBS3, NEUROG1, PRMT8, ELAVL3, RTN4R, NKAIN1, GBX2, UNCX, DRD2, ATOH1, TMSB4XP4, BRD7P5, PRIMA1, SAT2, IGFBPL1, FNDC5, RHBDL3, EIF4A2P2, SPAG11B, EBF3,
LHX1, VPS37D, NUTM2HP, GAREM2, TAGLN3, NUFIP1P1, AUTS2, DRAXIN, RPS20P35, NKAP, PTDSS2, PHF21B, DLL3, GCSHP3, KRT18P48, VEGFD, ZMYND12, CHRNA4, NKAIN4, RPL36AP40, PRIM1, POU3F1, XKR7, CNTN2, ABHD6,
SUMO2P4, TRAPPC13P1, GS1-393G12.13, INSM1, SKOR2, MAP6, TSPYL3, FZD10, HTR2C, ASIC1, GDAP1L1, RP11-11M20.2, AC136352.2, FIMP1, GPC2, TMEM200C, TRHR, CRB2, ZFTA, ZNF791, PCBP4, RPA2P3, SNN, IGDCC3, EFS,
DPYSL4, RCOR2, LHX5, MDK, BBC3, RPS27, NR2F1, NDN, VANGL2, TCP10L, RP11-325O24.5, RP11-83A24.1, TAC3, MDGA1, RP11-283C24.2, CDKN1C, RP11-56M3.1, RBM43P1, ATP5MC2, MEX3B, NICOL1, ZIC5, FDX2, NEFM, TMEM63C,
HNRNPA3P7, DACH1, PURG, CRABP1, SHLD2P2, ATCAY, ONECUT2, NCAM1, CSTPP1, ANKRD26, EFNA3, TENM2, RND2, SRPK2P1, TMEM163, ZNF423, MAT2A, SRRM3, FIGNL2, PET100, PIMREG, SH3PXD2B, CACNA1D, PSMD4, GNG3,
MEX3A, HNRNPA1P46, ROBO1, RP11-1134I14.2, ELFN1, KALRN, TUBA1A, LSM14B, CHD4, ARL6IP1, RP11-1217F2.22, PRDX2, ZSWIM6, NOS1AP, HES6, LINGO1, SSBP3, TPSG1, SERTAD4, CHST8, RPL39P38, ZIC3, TMEM178A, GLDCP1, AC073610.5,
CTAGE14P, LMBR1L, ATP1B4, PLXNA3, ARID3B, MSANTD3-TMEFF1, CACNG7, CD24P4, TMSB15A, RP11-429P3.2, RPAIN, GREB1L, ZIC2, CPNE9, CTD-2135J3.4, RAB15, FMC1, RBP1, KHDRBS3, SLC16A2, OR7E154P, SEMA6A, RPS15AP38, TPBGL, EBF1,
ENOX2, RP4-613B23.5, DRC5, SSTR3, ZNF618, SRGAP3, SPSB4, NACAD, NLGN2, ONECUT3, TMEM200B, NDUFB8, ELAVL4, RP11-1094M14.7, EPHA7, EBF2, THSD7A, MTATP8P2, BRSK2, ADCYAP1, DISP3, NR2F2, NTPCR, CHD7, TRAPPC2,
GPATCH2, COX6B1, SCRT2, SPIRE1, RUVBL1, GRM2, LHFPL4, DRC10, ECEL1P2, GALP, IRX1, DYNC1I2, RAB28P5, TBC1D3P2, PANX3, C14orf132, ARMCX7P, RPS29, TCAF1, NNAT, KIF5C, AC007365.4, NPIPA3, CCER2, BEX3,
NDUFS5, RP11-471G13.2, KRAS, LIN28B, SBK1, MTND6P18, PBX3, NIPSNAP1, HMGB3P6, RPSAP21, RGS8, TUBB3, PSMD7P1, COX7C, MYT1, GREM2, CECR2, POU4F1, ZNF83, PCDHB15, RP11-542C16.2, DPYSL3, SKIDA1, RP11-530A18.1, CAMKV,
RPL34, H3-3A, AC018442.1, COX7A2, RIMBP2, NDUFA7, POU3F2, SMARCA4, RPL14P1, FREY1, WNT1, TM7SF2, DDAH2, ADGRL2, CNIH4, CACHD1, PPP1R1A, ZNF358, UBL5, SLC4A8, NEDD8, FOXD4, RPL21P123, PARM1, ZNF439,
PLEKHG4B, SKOR1, PTPRN2, FBLL1, REG1CP, AC091492.2, IGBP1P1, SNRPD2, LRRN1, CCDC167, BASP1, RP4-614O4.11, ANO8, LRRIQ1, STAG2, MARCKSL1, TUBB2B, ZCRB1, IGLON5, ZNF48, REM2, ST18, NF1P8, DCC, CTC-543D15.1
